Organism: Mus musculus
Source: Gene Ontology annotations
Aspect: molecular function
Evidence codes: IBA biological aspect of ancestor; IDA direct assay; IEA electronic annotation; IMP mutant phenotype; ISO sequence orthology; ISS sequence or structural similarity

Genes annotated directly (5):
- Plpp3: enables, IMP PMID:12925589
- Ephx2 (epoxide hydrolase 2, cytoplasmic): enables, ISS; IBA; IEA; ISO
- Plpp6: enables, IEA; ISO
- Plppr4: enables, ISO
- Plpp1: enables, IDA PMID:15461590; IEA; ISO

Shown not to apply (1):
Plpp7

Further genes annotated to more specific terms (13):
- Lpin1 (lipin 1)
- Lpin2 (lipin 2)
- Lpin3 (lipin 3)
- Plpp2
- Plpp4
- Plpp5
- Plpp7
- Plppr1
- Plppr2
- Plppr3
- Plppr5
- Sgpp1
- Sgpp2

GO term: lipid phosphatase activity
Catalysis of the reaction: a phospholipid + H2O = a lipid + phosphate.
Identifier: GO:0042577
Parent terms: is a phosphatase activity
Child terms with annotated genes: phosphatidate phosphatase activity (14); sphingosine-1-phosphate phosphatase activity (7); ceramide-1-phosphate phosphatase activity (3)
